Organism: Homo sapiens
Source: Probes & Drugs

Targets (4):
- KCNH2 (potassium voltage-gated channel subfamily H member 2): biochemical pActivity 4.35
- SLC6A2 (solute carrier family 6 member 2): modulator; biochemical pActivity 7.26
- SLC6A3 (solute carrier family 6 member 3): biochemical pActivity 6.04
- SLC6A4 (solute carrier family 6 member 4): modulator; biochemical pActivity 6.93

Compound: BICIFADINE
